Malignant Tumor Of Lateral Floor Of Mouth
Homo sapiens, Enrichr library GeDiPNet 2023

Set type: genes associated with a disease
Resource: http://gedipnet.bicnirrh.res.in/

Genes (9):
ADH1B, CDKN2B-AS1, CLPTM1L, FAM227B, GPN1, HLA-DQB1, LAMC3, NR2F2-AS1, TRIM5
